microRNA set: positive regulation of early endosome to recycling endosome transport (GO:1902955)
Species: Homo sapiens
Database: miEAA, GO Annotations indirect mature

microRNAs (2):
hsa-miR-1229-3p hsa-miR-127-5p
